Organism: Homo sapiens
Source: UniBind robust binding sites (part 1 of 6)
Method: ChIP-seq peaks with a well-placed motif match, within 1000 bases of a transcription start site; from most of the collection's experiments

Genes with a site, most supported first (16529):
LINC01409, ENSG00000291215, ENSG00000225880, LINC01128, ENSG00000230021, FAM41C, NOC2L, PLEKHN1, HES4, ISG15, AL645608.1, AGRN, LOC100288175, C1orf159, SDF4, B3GALT6, UBE2J2, ACAP3, PUSL1, AL139287.1, INTS11, CPTP, MXRA8, CCNL2, MRPL20-AS1,
MRPL20, VWA1, ATAD3B, ATAD3A, SSU72, SSU72-AS1, MIB2, AL691432.2, SLC35E2B, ENSG00000290854, NADK, GNB1, GNB1-DT, TMEM52, FAAP20, AL590822.1, SKI, LOC124903824, MORN1, RER1, PEX10, PANK4, PRXL2B, ENSG00000289610, TPRG1L,
AL513320.1, WRAP73, ENSG00000227589, GFOD3P, SMIM1, LRRC47, CEP104, DFFB, LINC01134, KCNAB2, NPHP4, RPL22, RNF207, ENSG00000226944, ICMT, ICMT-DT, GPR153, ACOT7, AL031848.2, HES2, ESPN, NOL9, TAS1R1, ZBTB48, KLHL21,
PHF13, CAMTA1, ENSG00000237436, VAMP3, PER3, PARK7, ERRFI1, ENSG00000238290, RERE, ENO1, ENO1-AS1, GPR157, MIR34A, H6PD, SPSB1, LINC02606, SLC25A33, PIK3CD-AS2, PIK3CD, CTNNBIP1, LZIC, NMNAT1, AL357140.2, UBE4B, KIF1B,
PGD, CENPS, CENPS-CORT, AL139424.1, DFFA, PEX14, EXOSC10, ENSG00000230337, MTOR, UBIAD1, FBXO2, FBXO44, FBXO6, MAD2L2, AGTRAP, MTHFR, CLCN6, KIAA2013, PLOD1, MFN2, AL096840.2, MIIP, TNFRSF1B, MIR7846, LINC02766,
DHRS3, ENSG00000288927, ENSG00000226166, PRDM2, TMEM51, TMEM51-AS1, EFHD2, LOC124903852, CASP9, ENSG00000235084, ENSG00000237301, DDI2, SLC25A34, ENSG00000237938, TMEM82, ZBTB17, HSPB7, CLCNKB, ENSG00000291077, CPLANE2, FBXO42, SZRD1, NECAP2, RNU1-1, AL137802.2,
ENSG00000285853, NBPF1, ENSG00000186301, CROCCP2, LOC107985101, LOC105376805, RNU1-2, BX284668.6, ENSG00000290122, MFAP2, AL049569.1, ATP13A2, ENSG00000288636, SDHB, PADI2, LINC02783, RCC2, ENSG00000290096, ARHGEF10L, ENSG00000225387, ALDH4A1, IFFO2, UBR4, EMC1-AS1, MRTO4,
EMC1, AKR7A3, SLC66A1, AKR7A2, CAPZB, MICOS10, ENSG00000158747, OTUD3, PLA2G2A, CAMK2N1, ENSG00000289402, MUL1, CDA, PINK1, MIR6084, DDOST, SH2D5, AL663074.1, HP1BP3, ECE1, NBPF3, LINC02596, RAP1GAP, LINC00339, LINC01635,
ENSG00000289694, CDC42, ENSG00000285752, ZBTB40, C1QC, EPHB2, KDM1A, TEX46, LUZP1, HNRNPR, ZNF436, ZNF436-AS1, TCEA3, ASAP3, E2F2, ID3, RPL11, ELOA, GALE, HMGCL, FUCA1, PNRC2, SRSF10, STPG1, NIPAL3,
SRRM1, AL445648.1, CLIC4, SYF2, AL031432.4, ENSG00000284657, RSRP1, AL031432.3, ENSG00000261349, TMEM50A, RHCE, MACO1, LDLRAP1, MAN1C1, SELENON, MTFR1L, AL020996.1, AUNIP, AL033528.2, PAQR7, STMN1, MIR3917, PAFAH2, PDIK1L, ZNF593,
C1orf232, CEP85, SH3BGRL3, DHDDS, HMGN2, ARID1A, PIGV, ZDHHC18, GPN2, NUDC, TRNP1, TENT5B, WDTC1, ENSG00000224311, TMEM222, GPR3, WASF2, LOC105376892, AHDC1, FGR, IFI6, FAM76A, AL020997.5, STX12, AL020997.2,
PPP1R8, ENSG00000286433, THEMIS2, RPA2, XKR8, AL512288.1, EYA3, DNAJC8, ATP5IF1, ENSG00000290123, AL353622.2, SESN2, PHACTR4, RCC1, SNHG3, TRNAU1AP, SNHG12, SNORA16A, TAF12, ENSG00000229388, AL360012.1, RNU11, GMEB1, YTHDF2, ENSG00000289291,
EPB41, TMEM200B, SRSF4, MECR, MATN1-AS1, LINC01778, SDC3, SNRNP40, ZCCHC17, FABP3, SERINC2, HCRTR1, PEF1, ENSG00000235790, AC114488.3, COL16A1, ADGRB2, AL354919.2, SPOCD1, PTP4A2, LOC128031832, KHDRBS1, TMEM39B, AL445248.1, TXLNA,
CCDC28B, IQCC, ENSG00000224066, EIF3I, TMEM234, ENSG00000290045, HDAC1, MARCKSL1, AL109945.1, BSDC1, ENSG00000254553, ZBTB8B, ZBTB8A, RBBP4, TSLIG1, SYNC, AC114489.1, NHSL3, S100PBP, YARS1, RNF19B, ENSG00000278966, AK2, AZIN2, TRIM62,
ZNF362, PHC2, ZSCAN20, SMIM12, TMEM35B, ENSG00000284773, ZMYM6, ZMYM1, ENSG00000271741, SFPQ, ZMYM4, NCDN, KIAA0319L, PSMB2, C1orf216, CLSPN, AGO4, AGO1, AGO3, AL139286.2, ADPRS, COL8A2, TRAPPC3, MAP7D1, THRAP3,
MNMIP1, STK40, OSCP1, ZC3H12A, LITATS1, MIR6732, SNIP1, DNALI1, ENSG00000237749, GNL2, AL513220.1, CDCA8, YRDC, C1orf122, MTF1, INPP5B, UTP11, POU3F1, MIR3659HG, AL390839.2, RRAGC, RRAGC-DT, MYCBP, ENSG00000273637, RHBDL2,
AKIRIN1, MACF1, PPIEL, PABPC4, HPCAL4, PPIE, MYCL, MFSD2A, CAP1, PPT1, RLF, ZMPSTE24, ENSG00000259943, SMAP2, ZFP69B, ZFP69B-DT, ZFP69, RIMS3, NFYC, ENSG00000272145, CITED4, CTPS1, ENSG00000204060, HIVEP3, ENSG00000287587,
FOXJ3, ZMYND12, PPCS, CCDC30, PPIH, YBX1, ENSG00000285728, P3H1, C1orf50, ENSG00000283580, ERMAP, SVBP, ZNF691, ZNF691-DT, ENSG00000288955, SLC2A1, SLC2A1-DT, CFAP144, EBNA1BP2, CFAP57, MIR6733, AL139289.3, CDC20, CDC20-DT, ELOVL1,
ENSG00000288772, MED8, SZT2, HYI, HYI-AS1, PTPRF, KDM4A, ENSG00000284989, ENSG00000236200, ST3GAL3, ARTN, IPO13, ENSG00000288573, DPH2, ATP6V0B, ENSG00000285649, B4GALT2, CCDC24, LOC107984948, DMAP1, RNF220, TMEM53, ARMH1, RNU5D-1, KIF2C,
RPS8, SNORD46, AL592166.1, SNORD55, PLK3, BTBD19, ENSG00000290041, PTCH2, ENSG00000226499, EIF2B3, UROD, HECTD3, ZSWIM5, LINC01144, HPDL, TOE1, MUTYH, TESK2, ENSG00000288208, MMACHC, CCDC163, PRDX1, AKR1A1, NASP, ENSG00000289407,
GPBP1L1, KLHL27, TSPAN1, POMGNT1, LURAP1, RAD54L, NSUN4, DMBX1, MKNK1, MOB3C, EFCAB14, PDZK1IP1, STIL, CMPK1, ENSG00000225762, FOXD2, SPATA6, CDKN2C, FAF1, ENSG00000290102, RNF11, EPS15, EPS15-AS1, OSBPL9, NRDC,
RAB3B, BTF3L4, CC2D1B, ORC1, PRPF38A, TUT4, COA7, ZYG11A, ECHDC2, ENSG00000230953, SCP2, PODN, CPT2, CZIB, CZIB-DT, MAGOH, MAGOH-DT, GLIS1, YIPF1, IFT25, LRRC42, TCEANC2, TMEM59, MIR4781, CDCP2,
MRPL37, CYB5R5, ACOT11, TTC4, PARS2, DHCR24, ENSG00000233203, AC096536.2, USP24, OMA1, AL035411.3, MYSM1, JUN, LOC101926907, ENSG00000290013, LINC02777, ENSG00000237352, FGGY, HSD52, CYP2J2, NFIA, PATJ, ENSG00000271200, USP1, DOCK7,
DOCK7-DT, ATG4C, ALG6, ITGB3BP, EFCAB7, PGM1, ROR1, CACHD1, RAVER2, JAK1, LINC01359, AL357078.2, ENSG00000288804, AK4, LEPR, LEPROT, SGIP1, DNAI4, MIER1, ENSG00000289394, SLC35D1, SERBP1, GADD45A, GNG12, WLS,
DEPDC1, DEPDC1-AS1, LRRC40, SRSF11, AL353771.1, ANKRD13C, ANKRD13C-DT, CTH, PTGER3, ENSG00000235079, ZRANB2, ZRANB2-DT, LRRIQ3, FPGT, FPGT-TNNI3K, CRYZ, TYW3, ACADM, ENSG00000230863, PIGK, ENSG00000289212, AK5, ZZZ3, USP33, MIGA1,
RNA5SP21, FUBP1, DNAJB4, AC103591.3, PTGFR, IFI44, ADGRL2, TTLL7, SAMD13, RPF1, SPATA1, GNG5, SSX2IP, MCOLN2, SYDE2, C1orf52, BCL10, ENSG00000223653, DDAH1, AC092807.3, CCN1, ZNHIT6, COL24A1, ODF2L, SH3GLB1,
CLCA4-AS1, HS2ST1, SELENOF, LINC01140, LMO4, PKN2, PKN2-AS1, KYAT3, RBMXL1, GBP1, GBP1P1, LRRC8B, AL596214.1, LRRC8C, LRRC8C-DT, ENSG00000271949, LRRC8D, ENSG00000272931, ZNF326, ENSG00000228175, ENSG00000225446, LINC02609, ZNF644, HFM1, CDC7,
TGFBR3, BTBD8, RPAP2, GLMN, EVI5, RPL5, DIPK1A, TMED5, CCDC18, DR1, ENSG00000223745, BCAR3, MIR760, AL049796.1, GCLM, ARHGAP29-AS1, ABCD3, AC118469.2, F3, ENSG00000288736, SLC44A3, SLC44A3-AS1, CNN3, ENSG00000235501, TLCD4,
TLCD4-RWDD3, RWDD3, RWDD3-DT, PTBP2, DPYD, MIR137HG, MIR137, MIR2682, AC104453.1, SNX7, ENSG00000280040, PLPPR4, AGL, SLC35A3, AC118553.1, ENSG00000283761, SLC71A1, ENSG00000288826, TRMT13, SASS6, DBT, ENSG00000230287, RTCA, ENSG00000224616, CDC14A,
EXTL2, SLC30A7, DPH5, DPH5-DT, COL11A1, RNPC3, RNPC3-DT, PRMT6, NTNG1, ENSG00000289612, SLC25A24, AL359258.2, ENSG00000280186, ENSG00000227832, EEIG2, PRPF38B, ENSG00000290126, STXBP3, GPSM2, CLCC1, WDR47, TAF13, TMEM167B, TMEM167B-DT, AL356488.2,
SCARNA2, SARS1, PSRC1, SORT1, PSMA5, SYPL2, ATXN7L2, CYB561D1, GNAI3, ENSG00000290117, AMPD2, GSTM4, GSTM2, GSTM3, AHCYL1, STRIP1, LOC105378895, KCNC4, LAMTOR5, LAMTOR5-AS1, KCNA2, LRIF1, AL360270.3, CEPT1, DRAM2,
DENND2D, WDR77, ATP5PB, RAP1A, INKA2, INKA2-AS1, LOC101928718, DDX20, LINC01750, CTTNBP2NL, WNT2B, MOV10, RHOC, PPM1J, ENSG00000261595, SLC16A1, ENSG00000226419, LRIG2, LRIG2-DT, MAGI3, RSBN1, AL137856.1, DCLRE1B, AP4B1, HIPK1,
HIPK1-AS1, ENSG00000270780, TRIM33, BCAS2, DENND2C, NRAS, CSDE1, SIKE1, TSPAN2, SLC22A15, ATP1A1, CD58, PTGFRN, AL157904.1, TTF2, CD101-AS1, TRIM45, MAN1A2, TENT5C, TENT5C-DT, WDR3, GDAP2, TBX15, WARS2, WARS2-AS1,
PHGDH, ZNF697, NOTCH2, LOC124904631, NBPF26, NOTCH2NLR, RNVU1-19, AC253572.2, RNVU1-4, SRGAP2C, RUMY2, AL592494.1, RNVU1-23, RNVU1-15, NBPF15, RNVU1-26, ENSG00000290121, LINC01145, NBPF20, GPHRA, NBPF25P, POLR3C, RNF115, PIAS3, ANKRD35,
PEX11B, GNRHR2, LIX1L-AS1, RBM8A, ENSG00000280778, ENSG00000289565, LIX1L, POLR3GL, ANKRD34A, TXNIP, NOTCH2NLA, LOC124904613, ENSG00000287978, LOC124904634, ENSG00000291242, NBPF12, PRKAB2, ENSG00000180867, AC242426.2, FMO5, CHD1L, ACP6, GPHRB, NBPF11, RNVU1-21,
MIR5087, RNVU1-2, MIR6077, RNVU1-3, ENSG00000274020, ENSG00000280649, ENSG00000285062, PDE4DIP, ENSG00000286185, NOTCH2NLC, ENSG00000206828, LINC00869, H2BC18, H2AC20, H2BC21, BOLA1, SF3B4, VPS45, ENSG00000285184, PLEKHO1, APH1A, C1orf54, CIART, ENSG00000289041, PRPF3,
RPRD2, TARS2, FALEC, ADAMTSL4, MIR4257, ENSG00000203804, ENSG00000289457, RN7SL600P, MCL1, LOC107985203, GOLPH3L, CTSK, ARNT, SETDB1, CERS2, MINDY1, PRUNE1, C1orf56, CDC42SE1, MLLT11, GABPB2, AL592424.1, SEMA6C, ENSG00000289288, LYSMD1,
ENSG00000163156, PIP5K1A, PI4KB, AL391069.3, SELENBP1, POGZ, CGN, TUFT1, AL365436.2, SNX27, TDRKH, TDRKH-AS1, RORC, THEM4, S100A10, S100A11, S100A6, S100A4, S100A3, S100A2, S100A16, S100A1, S100A13, CHTOP, ENSG00000271853,
AL162258.2, SNAPIN, NPR1, INTS3, SLC27A3, GATAD2B, LOC101928059, DENND4B, ENSG00000289935, CRTC2, SLC39A1, AL358472.4, CREB3L4, RAB13, ENSG00000285641, TPM3, UBAP2L, LTAP1, HAX1, ATP8B2, IL6R, UBE2Q1, CHRNB2, LOC107985206, ADAR,
KCNN3, PMVK, AL451085.1, PBXIP1, PYGO2, ENSG00000271380, SHC1, CKS1B, FLAD1, ZBTB7B, ENSG00000289103, ADAM15, EFNA4, EFNA4-EFNA3, EFNA3, EFNA1, SLC50A1, KRTCAP2, THBS3-AS1, MIR92B, MTX1, GBA1, ENTREP3, SCAMP3, CLK2,
HCN3, RUSC1, RUSC1-AS1, ASH1L, MSTO1, AL353807.2, DAP3, YY1AP1, ENSG00000203761, GON4L, SYT11, RIT1, KHDC4, SSR2, LOC105371729, UBQLN4, LMNA, MEX3A, SLC25A44, PMF1, PMF1-BGLAP, GLMP, TSACC, CCT3, RHBG,
MIR9-1HG, MEF2D, ENSG00000289593, IQGAP3, NAXE, NES, METTL25B, ISG20L2, MRPL24, PRCC, NTRK1, INSRR, LRRC71, ETV3, ENSG00000226520, CD1D, ENSG00000227295, AIM2, DUSP23, SNHG28, LOC124904434, TAGLN2, IGSF9, LINC01133, PIGM,
KCNJ10, IGSF8, PEA15, PEX19, NHLH1, F11R, TSTD1, ENSG00000270149, USF1, ENSG00000289121, PFDN2, NIT1, DEDD, USP21, AL590714.1, PPOX, ENSG00000290115, B4GALT3, NDUFS2, ADAMTS4, TOMM40L, PCP4L1, SDHC, ENSG00000289141, DUSP12,
OLFML2B, NOS1AP, UHMK1, UAP1, ENSG00000259788, DDR2, HSD17B7, NUF2, RGS5, LOC127814295, PBX1, LMX1A, AL356441.1, MGST3, ALDH9A1, ENSG00000215838, FAM78B, TADA1, RPS17P6, POU2F1, ENSG00000272205, CD247, AL359962.3, CREG1, MPZL1,
Z99943.1, ENSG00000250762, MPC2, DCAF6, GPR161, TIPRL, SFT2D2, ATP1B1, BLZF1, NME7, SLC19A2, Z99572.1, SCYL3, KIFAP3, GORAB, GORAB-AS1, PRRX1, FMO4, VAMP4, METTL13, ENSG00000213060, DNM3, SUCO, PRDX6, PRDX6-AS1,
DARS2, CENPL, ZBTB37, GAS5, RC3H1, RC3H1-DT, RABGAP1L, RABGAP1L-DT, CACYBP, LOC105371622, MRPS14, Y_RNA, KIAA0040, COP1, ENSG00000236021, BRINP2, CRYZL2P, RASAL2, RASAL2-AS1, C1orf220, ENSG00000273062, ENSG00000289432, FAM20B, TOR3A, ABL2,
SOAT1, AXDND1, TOR1AIP2, TOR1AIP1, AL353708.3, CEP350, AL353708.1, QSOX1, ENSG00000230124, XPR1, KIAA1614, STX6, IER5, ENSG00000289589, GLUL, RNASEL, RGS16, NPL, DHX9, ENSG00000287808, SMG7, SMG7-AS1, RGL1, ARPC5, C1orf21,
C1orf21-DT, EDEM3, NIBAN1, RNF2, SWT1, TRMT1L, IVNS1ABP, TPR, ODR4, PTGS2, ENSG00000273129, RGS2, RO60, UCHL5, GLRX2, CDC73, KCNT2, ASPM, ZBTB41, ENSG00000290127, DENND1B, ZNF281, KIF14, DDX59, DDX59-AS1,
TMEM9, CSRP1, CSRP1-AS1, NAV1, MIR5191, IPO9, IPO9-AS1, SHISA4, LMOD1, TIMM17A, RNPEP, UBE2T, PPP1R12B, KDM5B, ENSG00000228288, AC098934.4, ACTG1P25, ENSG00000291234, RABIF, KLHL12, ADIPOR1, CYB5R1, PPFIA4, ADORA1, ENSG00000234775,
FMOD, ATP2B4, ZC3H11A, ZBED6, SNRPE, ENSG00000237379, GOLT1A, PPP1R15B, ENSG00000288934, MDM4, DSTYK, TMCC2, NUAK2, KLHDC8A, CDK18, ELK4, SLC45A3, NUCKS1, RAB29, AC119673.1, SLC41A1, ENSG00000286619, PM20D1, RAB7B, RUMY1,
SRGAP2, IKBKE, RASSF5, EIF2D, DYRK3, DYRK3-AS1, MAPKAPK2, YOD1, PFKFB2, CD55, CR1L, CD46P1, CD46, ENSG00000203709, ENSG00000289071, G0S2, C1orf74, IRF6, ENSG00000289700, UTP25, SYT14, SERTAD4, ENSG00000203706, HHAT, RCOR3,
LINC00467, ENSG00000287033, SLC30A1, DTL, INTS7, PPP2R5A, LINC02608, PACC1, NENF, LOC105372906, AC092803.1, AC092803.4, ATF3, ENSG00000237980, BATF3, NSL1, TATDN3, FLVCR1, FLVCR1-DT, VASH2, RPS6KC1, SMYD2, CENPF, KCNK2, GPATCH2,
SPATA17, RRP15, LYPLAL1, LYPLAL1-DT, EPRS1, IARS2, RAB3GAP2, MTARC2, MTARC1, ENSG00000286231, HLX, HLX-AS1, ENSG00000289142, DUSP10, MIA3, DISP1, TLR5, LOC124904522, CAPN2, SEPTIN7P13, ENSG00000291068, FBXO28, DEGS1, NVL, CNIH4,
WDR26, CNIH3, CNIH3-AS2, DNAH14, LBR, ENAH, AC099066.1, SRP9, AL591895.1, TMEM63A, PYCR2, ENSG00000255835, SDE2, ENSG00000289341, H3-3A, ENSG00000272562, LINC01703, ACBD3, LOC124904530, PSEN2, ENSG00000288674, COQ8A, CDC42BPA, ZNF678, JMJD4,
SNAP47, LOC105373289, WNT9A, ARF1, MRPL55, GUK1, IBA57, LOC124904535, TRIM11, AL139288.1, RNF187, ENSG00000279306, RHOU, RAB4A, RAB4A-AS1, CCSAP, NUP133, ENSG00000223635, ABCB10, URB2, TAF5L, GALNT2, PGBD5, LOC124904544, COG2,
AGT, C1orf198, ENSG00000223393, TTC13, ARV1, GNPAT, FSAF1, TSNAX, TSNAX-DT, TSNAX-DISC1, ENSG00000287856, DISC1, SIPA1L2, NTPCR, COA6, COA6-AS1, ENSG00000289057, LINC01132, RBM34, ENSG00000289114, ARID4B, GGPS1, TBCE, LOC124904559, B3GALNT2,
LYST, ENSG00000229291, NID1, ERO1B, LGALS8, LGALS8-AS1, HEATR1, MTR, GREM2, FH, OPN3, CHML, AL133390.1, EXO1, ENSG00000288723, MAP1LC3C, AL591686.1, LINC01347, SDCCAG8, CEP170, AKT3, ZBTB18, ENSG00000289055, ADSS2, CATSPERE,
COX20, BX323046.2, HNRNPU, BX323046.1, DRC8, ENSG00000272195, KIF26B, SMYD3, SCCPDH, AHCTF1, ZNF695, ZNF670-ZNF695, ZNF670, ZNF669, ENSG00000286747, LINC02897, ENSG00000290683, ZNF496, SH3BP5L, MIR3124, ZNF672, ZNF692, ZNF692-DT, PGBD2, DIP2C,
LARP4B, GTPBP4, AL359878.1, WDR37, IDI1, PFKP, PITRM1, AKR1E2, AKR1C1, U8, AKR1C2, AKR1C3, LOC124900291, NET1, ASB13, TASOR2, GDI2, AL596094.1, FBH1, ANKRD16, PFKFB3, PFKFB3-AS1, KIN, ATP5F1C, TAF3,
GATA3-AS1, CELF2, ECHDC3, DHTKD1, SEC61A2, MCM10, PHYH, SEPHS1, ENSG00000289585, ENSG00000235410, CDNF, HSPA14, MSANTD7, MEIG1, ACBD7, NMT2, MINDY3, PTER, RSU1, LOC105376435, TRDMT1, VIM, HACD1, STAM, STAM-DT,
CACNB2, NSUN6, ARL5B, LINC02643, MIR1915HG, MIR1915, MLLT10, SKIDA1, AL358780.1, DNAJC1, BMI1, AL158211.3, MSRB2, ENSG00000286924, C10orf67, C10orf67-AS1, OTUD1, AL512603.2, AL356113.1, ARHGAP21, ENKUR, THNSL1, GPR158, APBB1IP, PDSS1,
SELENOOLP, ENSG00000279212, ABI1, ANKRD26, MASTL, YME1L1, ACBD5, RAB18, ODAD2, MPP7, ENSG00000282996, BAMBI, SVIL, ENSG00000241621, MAP3K8, ENSG00000289874, ZNF438, AL359546.1, ZEB1, ZEB1-AS1, LOC124906892, ENSG00000286694, ENSG00000237797, ENSG00000289412, ARHGAP12,
ITGB1, ITGB1-DT, AL121748.1, NRP1, PARD3, ENSG00000226386, CUL2, CREM, AL392046.1, CCNY, ENSG00000271335, FZD8, ZNF248, ENSG00000236514, ZNF25, ZNF25-DT, ZNF33A, HSD17B7P2, LOC441666, ZNF33B, LOC105378268, ENSG00000259869, LINC02623, CSGALNACT2, CSGALNACT2-DT,
HNRNPF, ENSG00000230555, ZNF487, ZNF239, ZNF485, CAP1P2, CXCL12, RASSF4, TMEM72-AS1, AL353801.3, DEPP1, MARCHF8, ZFAND4, WASHC2C, ENSG00000290460, NCOA4, ZNF488, ENSG00000226964, MAPK8, ARHGAP22, VSTM4, ERCC6, OGDHL, WASHC2A, WASHC2EP,
SGMS1, ENSG00000226200, ASAH2B, AL589794.2, DKK1, PRKG1-AS1, ZWINT, LOC124902546, CISD1, UBE2D1, TFAM, BICC1, SLC16A9, CCDC6, CDK1, RHOBTB1, LOC107984236, CABCOCO1, RTKN2, EGR2, NRBF2, JMJD1C, JMJD1C-AS1, AC022387.2, CTNNA3,
SIRT1, HERC4, HNRNPH3, PBLD, RUFY2, DNA2, SLC25A16, CCAR1, DDX50, KIFBP, VPS26A, HK1, TACR2, TSPAN15, COL13A1, AIFM2, TYSND1, SAR1A, PPA1, LRRC20, PALD1, SGPL1, ENSG00000289738, UNC5B, UNC5B-AS1,
SLC29A3, VSIR, PSAP, ENSG00000289592, CHST3, ASCC1, ANAPC16, DDIT4, DDIT4-AS1, DNAJB12, MICU1, MCU, P4HA1, ECD, FAM149B1, DNAJC9, DNAJC9-AS1, ENSG00000288559, MRPS16, ENSG00000227540, ANXA7, PPP3CB, PPP3CB-AS1, USP54, AC073389.1,
BMS1P4-AGAP5, GLUD1P3, BMS1P4, ENSG00000290737, SEC24C, LOC124902453, POFUT4, ENSG00000279689, CHCHD1, ENSG00000288823, ZSWIM8, NDST2, ENSG00000272916, CAMK2G, VCL, ADK, AP3M1, KAT6B, SAMD8, VDAC2, ZNF503, ZNF503-AS2, ENSG00000272692, AC010997.5, DLG5,
RPS24, AC012560.1, PPIF, AL133481.1, ZCCHC24, AL512662.2, ENSG00000235924, TMEM254, ENSG00000230091, PLAC9, ANXA11, LINC00857, PRXL2A, TSPAN14, GHITM, CCSER2, AL844892.2, WAPL, WAPL-DT, ENSG00000271880, ENSG00000272734, AL136982.7, GLUD1, MINPP1, MIR4678,
ENSG00000286445, AL138767.1, PAPSS2, ATAD1, CFL1P1, PTEN, STAMBPL1, FAS, ACTA2, LIPA, IFIT1, PANK1, KIF20B, AL157400.3, HECTD2, PPP1R3C, FGFBP3-AS1, KIF11, EXOC6, AL358613.2, MYOF, CEP55, NOC3L, TBC1D12, HELLS,
SORBS1, ALDH18A1, TCTN3, ENTPD1-AS1, CCNJ, TLL2, PIK3AP1, LCOR, ARHGAP19, ARHGAP19-SLIT1, FRAT1, FRAT2, ENSG00000225850, RRP12, AL355490.2, PGAM1, ZDHHC16, EXOSC1, MMS19, UBTD1, HOGA1, ENSG00000249967, MORN4, PI4K2A, AVPI1,
ZFYVE27, R3HCC1L, HPS1, HPS1-AS1, ENSG00000289758, GOT1, GOT1-DT, SLC25A28, ENSG00000260475, ENTPD7, AL133353.1, COX15, CUTC, ENSG00000285932, DNMBP, ERLIN1, BLOC1S2, OLMALINC, ENSG00000289301, SLF2, AL138762.1, SEMA4G, MRPL43, TWNK, SFXN3,
PDZD7, KAZALD1-DT, BTRC, POLL, DPCD, FBXW4, AC010789.2, NPM3, OGA, KCNIP2-AS1, KCNIP2, ARMH3, HPS6, LDB1, PPRC1, NOLC1, ELOVL3, PITX3, GBF1, NFKB2, FBXL15, CUEDC2, C10orf95-AS1, SLC68A1, ACTR1A,
TRIM8, ARL3, SFXN2, ENSG00000166272, AS3MT, CNNM2, LOC107984265, NT5C2, TAF5, PDCD11, ATP5MK, CALHM2, SH3PXD2A, STN1, SFR1, CFAP43, GSTO1, GSTO2, MIR4482, CFAP58, CFAP58-DT, XPNPEP1, ADD3, ADD3-AS1, MXI1,
SMNDC1, DUSP5, SMC3, RBM20, PDCD4, ENSG00000203497, SHOC2, BBIP1, ADRA2A, GPAM, ENSG00000288938, ZDHHC6, VTI1A, TCF7L2, ENSG00000233547, CASP7, NHLRC2, DCLRE1A, ADRB1, CCDC186, MIR2110, ABLIM1, HSPA12A, SHTN1, AC023283.1,
EMX2, RAB11FIP2, CASC2, CACUL1, NANOS1, LINC03036, EIF3A, ENSG00000289126, SFXN4, PRDX3, RGS10, TIAL1, BAG3, INPP5F, MCMBP, SEC23IP, PLPP4, WDR11, WDR11-DT, ATE1, ENSG00000226864, NSMCE4A, TACC2, AC063960.2, C10orf88,
IKZF5, ACADSB, BUB3, OAT, FAM53B-AS1, CTBP2, EDRF1, EDRF1-DT, AL158835.2, FANK1, DOCK1, MKI67, MGMT, EBF3, GLRX3, PPP2R2D, AL162274.1, JAKMIP3, DPYSL4, ENSG00000235010, STK32C, LRRC27, PWWP2B, INPP5A, ENSG00000224758,
TUBGCP2, ZNF511, ZNF511-PRAP1, ECHS1, PAOX, MTG1, BET1L, RIC8A, SIRT3, PSMD13, IFITM2, ENSG00000288681, IFITM3, PTDSS2, RNH1, LOC124906938, HRAS, RASSF7, LMNTD2, MIR210, MIR210HG, PHRF1, IRF7, DEAF1, EPS8L2,
CEND1, SLC25A22, PANO1, PIDD1, RPLP2, CRACR2B, CD151, AP006621.1, TSPAN4, AP006623.1, CHID1, TOLLIP, TOLLIP-DT, IFITM10, CTSD, CD81, CD81-AS1, TSSC4, KCNQ1OT1, CDKN1C, SLC67A1, PHLDA2, NAP1L4, CARS1, AC108448.3,
ZNF195, FAM86GP, ART5, NUP98, PGAP2, RHOG, STIM1, STIM1-AS1, AC090587.2, MIR4687, RRM1, TRIM21, ENSG00000291144, TRIM68, TRIM34, TRIM5, FHIP1B, CNGA4, CAVIN3, LOC101927825, SMPD1, TRIM3, ARFIP2, TIMM10B, ENSG00000283977,
TAF10, TPP1, AC091564.6, ZNF215, AC087280.2, ZNF214, NLRP14, PPFIBP2, SYT9-AS1, CYB5R2, EIF3F, TUB, TRIM66, RPL27A, DENND2B, AKIP1, NRIP3, NRIP3-DT, DENND5A, TMEM41B, IPO7, ZNF143, ZNF143-AS1, WEE1, SBF2-AS1,
SBF2, ADM, RNF141, IRAG1-AS1, CTR9, EIF4G2, LOC101928053, ZBED5, ZBED5-AS1, GALNT18, USP47, MICAL2, TEAD1, BMAL1, ENSG00000290083, BTBD10, AC021269.3, FAR1, ENSG00000254791, RRAS2, COPB1, PSMA1, ENSG00000256206, PDE3B, CYP2R1,
C11orf58, RPS13, PIK3C2A, NUCB2, NCR3LG1, AC124798.2, KCNJ11, SAAL1, ENSG00000255254, HPS5, GTF2H1, LDHA, LDHC, UEVLD, SPTY2D1, TMEM86A, ZDHHC13, E2F8, NAV2, ENSG00000270607, HTATIP2, PRMT3, FANCF, SVIP, AC006299.1,
ANO3, ENSG00000254819, CCDC34, LGR4, LIN7C, BDNF-AS, BDNF, KIF18A, METTL15, ARL14EP, ARL14EP-DT, DNAJC24, DCDC1, ELP4, IMMP1L, RCN1, EIF3M, QSER1, DEPDC7, TCP11L1, CSTF3, CSTF3-DT, HIPK3, C11orf91, CD59,
FBXO3, LINC02722, CAPRIN1, ABTB2, CAT, PDHX, APIP, CD44, CD44-DT, AL133330.1, SLC1A2, SLC1A2-AS2, FJX1, TRIM44, LDLRAD3, LRRC4C, API5, TTC17, AC087276.2, HSD17B12, ALKBH3, ENSG00000246250, ACCS, EXT2, CD82,
TP53I11, PRDM11, CHST1, LINC02716, SLC35C1, CRY2, MAPK8IP1, PEX16, PHF21A, AC116021.1, ENSG00000289990, CREB3L1, DGKZ, MDK, CHRM4, ATG13, HARBI1, ZNF408, ARHGAP1, CKAP5, LRP4-AS1, ARFGAP2, PACSIN3, DDB2, NR1H3,
MADD, SLC39A13, SLC39A13-AS1, PSMC3, CELF1, PTPMT1, KBTBD4, NDUFS3, FAM180B, MTCH2, AGBL2, FNBP4, NUP160, CNOT12, AP000781.1, SLC43A3, SLC43A1, TIMM10, UBE2L6, SERPING1, MIR130AHG, CLP1, SELENOH, ENSG00000254732, LPXN,
ZFP91, ENSG00000255073, GLYATL1, GLYATL1-AS1, FAM111A, DTX4, ENSG00000255139, OSBP, PATL1, STX3, AP000640.1, MRPL16, CCDC86, AP000777.2, VPS37C, TKFC, DDB1, TMEM138, CYB561A3, TMEM216, CPSF7, SDHAF2, ENSG00000256591, SYT7, LOC101927495,
DAGLA, TMEM258, FEN1, MIR611, FADS2, FADS1, MIR1908, FADS3, RAB3IL1, BEST1, FTH1, ENSG00000279491, INCENP, AP002793.1, ASRGL1, AP003306.2, AP001363.2, EEF1G, ENSG00000289562, TUT1, ENSG00000255508, MTA2, ROM1, EML3, GANAB,
SNORA57, CSKMT, ENSG00000255432, C11orf98, LBHD1, UQCC3, UBXN1, LRRN4CL, BSCL2, TTC9C, ZBTB3, POLR2G, TAF6L, AP001160.2, TMEM179B, AP001160.3, TMEM223, MIR6514, NXF1, STX5, STX5-DT, WDR74, RNU2-2, SLC3A2, SNHG1,
SNORD25, SNORD27, SNORD26, LGALS12, PLAAT3, ATL3, RTN3, ZFTA, SPINDOC, MARK2, RCOR2, NAA40, COX8A, ENSG00000256100, OTUB1, MACROD1, STIP1, ENSG00000289486, TRPT1, NUDT22, DNAJC4, VEGFB, AP001453.1, FKBP2, LOC114841035,
PPP1R14B, PPP1R14B-AS1, BAD, GPR137, ESRRA, PRDX5, TRMT112, MIR7155, LINC02724, ENSG00000289058, NRXN2, RASGRP2, PYGM, SF1, ENSG00000269038, MAP4K2, MEN1, CDC42BPG, EHD1, ATG2A, PPP2R5B, MAJIN, ARL2, ARL2-SNX15, SNX15,
SAC3D1, CDCA5, ZFPL1, VPS51, TM7SF2, AP003068.1, ZNHIT2, AP003068.3, ENSG00000278952, MRPL49, FAU, SYVN1, CAPN1, CAPN1-AS1, CDC42EP2, TIGD3, ENSG00000289231, FAUP4, ENSG00000289883, AP000769.6, ENSG00000290061, LTBP3, ZNRD2, ENSG00000260233, FAM89B,
ENSG00000290026, KCNK7, MAP3K11, PCNX3, SIPA1, RELA, KAT5, SNX32, CFL1, EFEMP2, CCDC85B, FOSL1, DRAP1, C11orf68, GAL3ST3, SF3B2, PACS1, AP006287.2, KLC2, LOC124902694, RAB1B, ENSG00000254762, YIF1A, AP001107.3, RIN1,
SLC29A2, PELI3, DPP3, ENSG00000255517, BBS1, ZDHHC24, ACTN3, CTSF, RBM14, RBM14-RBM4, RBM4, RBM4B, TOP6BL, SPTBN2, RCE1, LRFN4, PC, MIR3163, RHOD, KDM2A, AP001885.2, POLD4, AP003419.2, CLCF1, ENSG00000256514,
AP003419.3, RAD9A, PPP1CA, CORO1B, TMEM134, AIP, PITPNM1, CDK2AP2, ENSG00000289343, GSTP1, NDUFV1, NDUFV1-DT, NUDT8, FAM86C2P, UNC93B1, ALDH3B1, NDUFS8, GLTC1, TCIRG1, ENSG00000289908, KMT5B, C11orf24, LOC105369363, TESMIN, ENSG00000250508,
TPCN2, LTO1, FADD, PPFIA1, ENSG00000289074, CTTN, ENSG00000246889, DHCR7, DHCR7-DT, NADSYN1, FAM86C1P, ENSG00000291186, RNF121, XNDC1N, XNDC1N-ZNF705EP-ALG1L9P, NUMA1, LRRC51, LRTOMT, LAMTOR1, ANAPC15, CLPB, ARAP1, STARD10, FCHSD2, P2RY2,
LOC124902709, ARHGEF17, FAM168A, PLEKHB1, RAB6A, AP002770.1, MRPL48, PAAF1, COA4, UCP2, AP003717.4, C2CD3, PPME1, P4HA3, P4HA3-AS1, PGM2L1, AP001085.1, MIR548AL, KCNE3, LIPT2, LIPT2-AS1, POLD3, RNF169, SPCS2, XRRA1,
NEU3, ARRB1, GDPD5, DGAT2, DGAT2-DT, UVRAG, ENSG00000255507, THAP12, GVQW3, EMSY, LRRC32, TSKU, TSKU-AS1, AP003119.3, ACER3, PAK1, AP003680.1, AQP11, CLNS1A, RSF1, AAMDC, INTS4, USP35, KCTD21, GAB2,
NARS2, PRCP, DDIAS, RAB30, PCF11, CCDC90B, ENSG00000255234, DLG2, TMEM126B, TMEM126A, CREBZF, CCDC89, SYTL2, CCDC83, ENSG00000279742, PICALM, HIKESHI, ME3, FZD4, FZD4-DT, TMEM135, CTSC, LOC101929174, FAT3, SLC36A4,
SMCO4, CEP295, TAF1D, BKGD, ENSG00000284057, MED17, PANX1, MRE11, ANKRD49, C11orf97, FUT4, AMOTL1, CWC15, KDM4D, ENDOD1, ENSG00000245552, SESN3, FAM76B, CEP57, MTMR2, CCDC82, JRKL, ARHGAP42, ARHGAP42-AS1, CEP126,
CFAP300, YAP1, YAP1-DT, BIRC3, TMEM123, TMEM123-DT, DCUN1D5, DYNC2H1, CARD16, MSANTD4, AASDHPPT, KBTBD3, ALKBH8, SLN, SLC35F2, RAB39A, CUL5, AP003307.1, ACAT1, AP002433.1, NPAT, ATM, C11orf65, POGLUT3, EXPH5,
DDX10, ZC3H12C, RDX, FDX1, ARHGAP20, SIK2, PPP2R1B, CFAP68, FDXACB1, ENSG00000258529, CRYAB, HSPB2, HSPB2-C11orf52, DIXDC1, DLAT, PIH1D2, NKAPD1, TIMM8B, SDHD, ENSG00000255292, BCO2, PTS, LINC02762, TTC12, TTC12-DT,
TMPRSS5, ZBTB16, ENSG00000289230, NNMT, RBM7, C11orf71, ENSG00000255663, REXO2, CADM1, BUD13, BUD13-DT, ZPR1, PAFAH1B2, ENSG00000254678, SIDT2, TAGLN, PCSK7, RNF214, BACE1, CEP164, AP000892.1, IL10RA, SCN4B, KMT2A, ARCN1,
PHLDB1, CENATAC, ENSG00000255121, RPS25, TRAPPC4, ENSG00000283704, SLC37A4, VPS11, LOC124902769, HMBS, H2AX, DPAGT1, ENSG00000289124, C2CD2L, HINFP, DRC12, CBL, MCAM, RNF26, C1QTNF5, USP2-AS1, USP2, THY1, ENSG00000289553, NECTIN1,
ENSG00000254854, OAF, LOC101929227, TBCEL, SC5D, MIR100HG, MIR125B1, UBASH3B, BSX, HSPA8, AP000926.2, CLMP, GRAMD1B, SCN3B, ZNF202, ENSG00000290080, VWA5A, FYRD1, SPA17, SIAE, NRGN, ENSG00000255045, ESAM, ESAM-AS1, MSANTD2,
MSANTD2-AS1, ROBO3, CCDC15, CCDC15-DT, SLC37A2, TMEM218, ENSG00000289631, ENSG00000149557, EI24, STT3A, CHEK1, ENSG00000288907, HYLS1, RPUSD4, SIRAL1, FOXRED1, SRPRA, TIRAP, DCPS, TIRAP-AS1, ST3GAL4, GSEC, KIRREL3-AS3, LOC101929473, ETS1,
LOC101929538, NFRKB, PRDM10, PRDM10-DT, APLP2, LOC105369576, IGSF9B, AP000911.1, JAM3, VPS26B, NCAPD3, ACAD8, THYN1, KDM5A, CCDC77, NINJ2, NINJ2-AS1, WNK1, RAD52, ERC1, AC004803.1, FBXL14, ADIPOR2, DCP1B, AC005342.1,
ENSG00000151067, ENSG00000256902, FKBP4, ENSG00000256030, ITFG2-AS1, ITFG2, ENSG00000258325, FOXM1, RHNO1, TULP3, TEAD4, TSPAN9, CRACR2A, PARP11, CCND2, ENSG00000285901, FERRY3, RAD51AP1, DYRK4, CD9, PLEKHG6, SCNN1A, LTBR, TAPBPL, CD27-AS1,
VAMP1, GAPDH, ENSG00000255966, IFFO1, NOP2, CHD4, ENSG00000285238, ING4, AC125494.1, ZNF384, ENSG00000289303, COPS7A, AC125494.3, ENSG00000288814, MLF2, GPR162, P3H3, CDCA3, USP5, LRRC23, ENSG00000111671, RPL13P5, ATN1, EMG1, PHB2,
ENSG00000290146, LPCAT3, RPL37P20, C1S, C1RL, C1RL-AS1, CLSTN3, AC018653.3, PEX5, AC018653.1, LOC100419928, FOXJ2, NECAP1, ENSG00000279865, FAM86FP, AC092745.5, RIMKLB, PHC1, AC006581.2, M6PR, ENSG00000214826, LOC374443, LOC105369728, ENSG00000291107, GABARAPL1,
MAGOHB, ETV6, LRP6, BORCS5, LOH12CR2, CREBL2, CDKN1B, APOLD1, GPRC5A, HEBP1, HTR7P1, AC023790.2, EMP1, ATF7IP, ENSG00000244573, ENSG00000290040, H4C16, H2AJ, ENSG00000289909, EPS8, STRAP, MGST1, AEBP2, PDE3A, PYROXD1,
RECQL, GOLT1B, LDHB, ENSG00000285854, CMAS, C2CD5, ENSG00000250166, ETNK1, ETNK1-DT, SOX5, DNAI7, ETFRF1, KRAS, AC087239.1, ENSG00000289928, ITPR2, INTS13, FGFR1OP2, MED21, STK38L, PPFIBP1, MRPS35, ENSG00000256377, CCDC91, AC022364.1

Transcription factor: KLF11 (KLF transcription factor 11)
